TP53 regulates transcription of several additional cell death genes whose specific roles in p53-dependent apoptosis remain uncertain
Rattus norvegicus, Reactome, Enrichment Map gene sets

Identifier: 10186657
Note: members projected from human orthologs

Genes (3):
Chm, Rabggta, Rabggtb
